Phenotype: protein activity: increased (hydrogen peroxide)
Species: Saccharomyces cerevisiae S288C
Database: Saccharomyces Genome Database phenotype annotations
Parent terms: is a protein activity: increased

Genes whose perturbation gives this phenotype (1):
- MCA1 (Ca(2+)-dependent cysteine protease MCA1): null, homozygous diploid PMID:16301538
